Organism: Homo sapiens
Source: miEAA, GO Annotations indirect mature

microRNAs (13):
- hsa-miR-193b-3p
- hsa-miR-4275
- hsa-miR-26b-5p
- hsa-miR-1276
- hsa-miR-450a-2-3p
- hsa-miR-5572
- hsa-miR-215-5p
- hsa-miR-335-5p
- hsa-miR-4260
- hsa-miR-192-5p
- hsa-miR-4422
- hsa-miR-151a-3p
- hsa-miR-6835-3p

microRNA set: negative regulation of mitotic metaphase/anaphase transition (GO:0045841)
